Organism: Candidozyma auris
Source: Gene Ontology annotations
Aspect: biological process
Evidence codes: IEA electronic annotation

Genes annotated directly: acts upstream of or within, IEA (7):
B9J08_004125, CJI97_004188, B9J08_004519, CJI97_001943, CJI97_000328, CJI97_004933, CJI97_002027

Further genes annotated to more specific terms (2):
B9J08_002484, B9J08_002399

GO term: translational termination
The process resulting in the release of a polypeptide chain from the ribosome, usually in response to a termination codon (UAA, UAG, or UGA in the universal genetic code).
Identifier: GO:0006415
Synonyms: translation termination; translational complex disassembly
Parent terms: is a protein-containing complex disassembly; part of translation
Child terms with annotated genes: cytoplasmic translational termination (2)
